# PMC7115095-12974 2020 1774 MOESM10 ESM.xlsx-STEM Up A-Gene Name

Organism: Homo sapiens
Source: Enrichr library Rummagene signatures
Set type: gene sets mined from supplementary tables of open-access papers
Resource: https://rummagene.com/

Labelled up (123):
- APOD (apolipoprotein D)
- ARL5C (ARF like GTPase 5C)
- ARSA (arylsulfatase A)
- ATF3 (activating transcription factor 3)
- ATF4 (activating transcription factor 4)
- C1QTNF2 (C1q and TNF related 2)
- C4A (complement C4A (Chido/Rodgers blood group))
- C4B (complement C4B (Chido/Rodgers blood group))
- C4B_2 (complement component 4B (Chido/Rodgers blood group), copy 2)
- CCDC13 (coiled-coil domain containing 13)
- CCDC136 (coiled-coil domain containing 136)
- CDIP1 (cell death inducing p53 target 1)
- CDK5 (cyclin dependent kinase 5)
- CLN3 (CLN3 lysosomal/endosomal transmembrane protein, battenin)
- CLRN2 (clarin 2)
- CMAS (cytidine monophosphate N-acetylneuraminic acid synthetase)
- COBL (cordon-bleu WH2 repeat protein)
- COL9A3 (collagen type IX alpha 3 chain)
- COX4I2 (cytochrome c oxidase subunit 4I2)
- COXFA4L2 (cytochrome c oxidase hypoxia associated subunit FA4L2)
- CTHRC1 (collagen triple helix repeat containing 1)
- CYGB (cytoglobin)
- DBNDD2 (dysbindin domain containing 2)
- DCDC2 (doublecortin domain containing 2)
- DCLK3 (doublecortin like kinase 3)
- DUSP15 (dual specificity phosphatase 15)
- EGR1 (early growth response 1)
- EIF2B4 (eukaryotic translation initiation factor 2B subunit delta)
- EIF3F (eukaryotic translation initiation factor 3 subunit F)
- EMC10 (ER membrane protein complex subunit 10)
- EMD (emerin)
- ERRFI1 (ERBB receptor feedback inhibitor 1)
- FAM50A (family with sequence similarity 50 member A)
- FLYWCH1 (FLYWCH-type zinc finger 1)
- FOS (Fos proto-oncogene, AP-1 transcription factor subunit)
- FOXS1 (forkhead box S1)
- FXYD7 (FXYD domain containing ion transport regulator 7)
- GATM (glycine amidinotransferase)
- GOLT1B (golgi transport 1B)
- HDGFL3 (HDGF like 3)
- HIGD1B (HIG1 hypoxia inducible domain family member 1B)
- ITGB5 (integrin subunit beta 5)
- IYD (iodotyrosine deiodinase)
- KCTD13 (potassium channel tetramerization domain containing 13)
- KIFAP3 (kinesin associated protein 3)
- KLHDC8A (kelch domain containing 8A)
- KPTN (kaptin, actin binding protein)
- LARP6 (La ribonucleoprotein 6, translational regulator)
- LEFTY1 (left-right determination factor 1)
- LITAF (lipopolysaccharide induced TNF factor)
- LLPH (LLP homolog, long-term synaptic facilitation factor)
- LRMDA (leucine rich melanocyte differentiation associated)
- MAP2K2 (mitogen-activated protein kinase kinase 2)
- MECR (mitochondrial trans-2-enoyl-CoA reductase)
- MICOS10-NBL1 (MICOS10-NBL1 readthrough)
- MID1IP1 (MID1 interacting protein 1)
- MOB2 (MOB kinase activator 2)
- MT-CO3 (mitochondrially encoded cytochrome c oxidase III)
- MTHFD2 (methylenetetrahydrofolate dehydrogenase (NADP+ dependent) 2, methenyltetrahydrofolate cyclohydrolase)
- MYL9 (myosin light chain 9)
- NAGPA (N-acetylglucosamine-1-phosphodiester alpha-N-acetylglucosaminidase)
- NBL1 (NBL1, DAN family BMP antagonist)
- NCK2 (NCK adaptor protein 2)
- NEU1 (neuraminidase 1)
- NR1H3 (nuclear receptor subfamily 1 group H member 3)
- OLFML2B (olfactomedin like 2B)
- OTUB1 (OTU deubiquitinase, ubiquitin aldehyde binding 1)
- PACSIN1 (protein kinase C and casein kinase substrate in neurons 1)
- PCBP4 (poly(rC) binding protein 4)
- PCIF1 (phosphorylated CTD interacting factor 1)
- PCOLCE2 (procollagen C-endopeptidase enhancer 2)
- PCSK1N (proprotein convertase subtilisin/kexin type 1 inhibitor)
- PDLIM1 (PDZ and LIM domain 1)
- PECR (peroxisomal trans-2-enoyl-CoA reductase)
- PIK3R2 (phosphoinositide-3-kinase regulatory subunit 2)
- PINK1 (PTEN induced kinase 1)
- PIP4K2A (phosphatidylinositol-5-phosphate 4-kinase type 2 alpha)
- PLA1A (phospholipase A1 member A)
- PLBD2 (phospholipase B domain containing 2)
- PLEKHB1 (pleckstrin homology domain containing B1)
- POU3F1 (POU class 3 homeobox 1)
- PPP1R15A (protein phosphatase 1 regulatory subunit 15A)
- PRSS41 (serine protease 41)
- PRXL2B (peroxiredoxin like 2B)
- QDPR (quinoid dihydropteridine reductase)
- RAB3IL1 (RAB3A interacting protein like 1)
- RASL11A (RAS like family 11 member A)
- RASL11B (RAS like family 11 member B)
- RBPMS2 (RNA binding protein, mRNA processing factor 2)
- RHOG (ras homolog family member G)
- RNF5 (ring finger protein 5)
- RPUSD1 (RNA pseudouridine synthase domain containing 1)
- RRP36 (ribosomal RNA processing 36)
- RSRC1 (arginine and serine rich coiled-coil 1)
- RYK (receptor like tyrosine kinase)
- SCOC (short coiled-coil protein)
- SDE2 (spliceosome associated SDE2)
- SEBOX (SEBOX homeobox)
- SELENOM (selenoprotein M)
- SETD6 (SET domain containing 6, protein lysine methyltransferase)
- SFT2D3 (SFT2 domain containing 3)
- SHISA4 (shisa family member 4)
- SLC16A11 (solute carrier family 16 member 11)
- SLC25A48 (solute carrier family 25 member 48)
- SNCA (synuclein alpha)
- SNRNP35 (small nuclear ribonucleoprotein U11/U12 subunit 35)
- SNX22 (sorting nexin 22)
- SNX8 (sorting nexin 8)
- SOCS3 (suppressor of cytokine signaling 3)
- SQSTM1 (sequestosome 1)
- TEX264 (testis expressed 264, ER-phagy receptor)
- TMEM161A (transmembrane protein 161A)
- TMEM238 (transmembrane protein 238)
- TMEM41A (transmembrane protein 41A)
- TMEM59L (transmembrane protein 59 like)
- TSLIG3B (tRNA splicing ligase complex subunit 3B)
- TSPYL2 (TSPY like 2)
- TUBB4A (tubulin beta 4A class IVa)
- VAMP2 (vesicle associated membrane protein 2)
- VDAC1 (voltage dependent anion channel 1)
- WBP2 (WW domain binding protein 2)
- WTAP (WT1 associated protein)
- ZMAT2 (zinc finger matrin-type 2)

Study: PMC7115095
